# encephalopathy

Organism: Mus musculus
Source: Mouse Genome Informatics, Mammalian Phenotype annotations of single-gene genotypes

any diffuse disorder of the brain that alters brain function or structure

Genes whose perturbation gives this phenotype (3):
- Parl (presenilin associated, rhomboid-like): Parl<tm1.1Bdes>/Parl<tm1.1Bdes> PMID:30578322
- Serac1 (serine active site containing 1): Serac1<em1Bcgen>/Serac1<em1Bcgen> PMID:35235340
- Ugt1a2 (UDP glucuronosyltransferase 1 family, polypeptide A2): Ugt1<tm1.1Afmu>/Ugt1<tm1.1Afmu> PMID:25062689

Identifier: MP:0013806
Parent terms: is a abnormal brain physiology
